Organism: Homo sapiens
Source: ChEA3, ARCHS4 co-expression library
Content: the 300 genes whose expression follows the factor's most closely across public RNA-seq samples

Co-expressed genes (300):
LIN28A, TRIM71, PHC1, VRTN, DNMT3B, ZSCAN10, SEPHS1, CECR2, IGF2BP1, RCOR2, LRRN1, PODXL, GPC4, FZD7, SEMA6A, SLC7A3, USP44, CLDN6, C13orf42, IGF2BP3, LRRK1, L1TD1, TEAD2, HHLA1, CRIPTO,
RBPMS2, TERF1, NASP, CYP2S1, SALL4, HNRNPA1, FGFR1, FBN3, NLGN4X, SINHCAF, ABHD12B, MYH10, ZFP42, SOX2, POU5F1, TCF7L1, CNMD, JARID2, AASS, PSIP1, DPPA4, LOC102724560, PHC1P1, ZIC3, ZIC5,
SMARCC1, CBX2, HES3, COL26A1, SLC16A1, ARID3B, CD24, APELA, RCC2, GPR176, ZIC2, SNRPN, PRDM14, LIN28B, EPHA1, PAICS, SMO, CACNG7, ZNF532, IL17RD, SALL1, TENT5B, VANGL2, MSH2, ADGRL2,
VASH2, NR6A1, IPO5, SFRP1, ACVR2B, ANOS1, POLR3G, CACHD1, HMGB3, SFRP2, MARCKSL1, DPYSL3, GLI2, TUBB, NIPSNAP1, HIP1, FRAS1, PHGDH, LLGL1, ZNF219, NLN, RND2, IGLON5, ILF3, JADE1,
YWHAE, LDHB, HMGA1, PARP1, ZNF423, TMEFF1, CBX1, NKAIN1, KDM1A, NLGN2, XRCC5, NPM1, SOX21, UGP2, NT5DC2, AIF1L, NAP1L1, BEND3, PLEKHG4B, ADD2, KLHL23, PTPRS, QSER1, MSH6, PSAT1,
IGDCC3, DBN1, GJC1, NANOG, GLDC, CRB2, GULP1, IGF2BP2, ADAMTS7, HSP90AB1, AUTS2, CDC25A, MTA3, HELLS, TRIM24, HNRNPA2B1, CBX5, GRIK5, EFS, SYNGAP1, ZMYM3, FOXD3, GABRB3, SERBP1, BUB1B,
AKIRIN1, ROR1, ARMCX2, SDK2, ENAH, USP9X, ADGRL1, SSBP3, HDAC2, WDHD1, SMARCA4, NONO, ADH5, RIMS4, FGFBP3, HNRNPD, SUPT16H, MFGE8, EHMT2, NES, TRIM28, PLA2G3, BCL9, G3BP1, CHAF1A,
ZNF618, PFAS, NUCLEOLIN, KNOP1, ADAMTS19, PATZ1, KHDRBS1, MFAP2, ZNF589, MAD2L2, PAWR, MAGED4B, LAPTM4B, MDK, EXTL3, ANKRD18CP, KDM5B, GINS1, WASF3, SET, CIB2, PCDH1, KIF26A, TMSB15A, TCF3,
GLI3, TET1, ALDH7A1, LMNB1, NUCKS1, RPL39L, B4GALNT4, SMARCD1, CSRP2, KLHDC7A, MCM3, CDH2, ZNF608, RRAS2, HNRNPA0, FAM171A2, PHF21B, SOX12, TUBB2B, CCNB1IP1, PRTG, G3BP2, GJA1, PIMREG, NEO1,
FZD3, HNRNPC, BCAT1, DNMT3A, LRIG1, FAM131B, NINL, CHD4, SBK1, TENM3, HNRNPAB, CENPV, PTPRG, SYT6, SSB, SOX3, SALL3, CBS, HNRNPM, MYEF2, GREB1L, LINGO1, MEX3A, DLG3, FBXL19,
ANXA11, ZNF738, RGMA, IDH1, ARVCF, WWC2, UNG, OAZ2, TMEM97, MVP, LARGE2, HSPD1, ABI2, NXN, JPT2, HSD17B4, ZNF48, AFDN, CAST, MBNL1, SAE1, OLFM2, DPYSL5, TUNAR, MDN1,
COL4A6, SOX1, TIMELESS, MACROH2A2, PLEKHA8, HMGCS1, GRID2, MAGI1, FEZF1, CGNL1, CCNG1, FDFT1, PLPPR3, RHBDL3, DPYSL4, DTX4, BUB1, TSPAN18, POU2F1, SFPQ, TSPAN11, PRMT1, PLP2, FNBP1L, LARS1

Transcription factor: SALL2 (spalt like transcription factor 2)
